Structure: CP2
Species: Caenorhabditis elegans
Database: WormBase anatomy annotations
Description: Male specific cell in ventral cord, not reconstructed
Identifier: WBbt:0004899
Parent terms: is a CP neuron; is a serotonergic neuron

Genes expressed here (1):
- tph-1 (Biopterin-dependent aromatic amino acid hydroxylase family profile domain-containing protein): WBPaper00060815
